blue module -1034
Homo sapiens, Enrichr library Enrichr Users Contributed Lists 2020

Set type: gene lists contributed by users
Resource: https://maayanlab.cloud/Enrichr

Genes (999):
RALB FZD1 LAMC1 BAG4 TPI1 LMO7 NCKAP1 CSAD PRKAR1A GPX7 RELB TAF11 PDE2A ROBO2 CACNB3 HOGA1 DLG3 KCNQ1 STEAP1 RARA HDAC9 MCHR1 SLC8A1 TEAD2 AADAT
CD34 SSH3 CREB3L2 SLC32A1 SGPP2 MRPS18C LSP1 SNX3 DAPK2 PDE10A MAPK10 PDHX LPAR3 SMAD3 SLC27A3 RYR2 DNAJA2 UBE2K STMN1 CSNK1G3 SH3GL3 ACVR2A PRSS1 CALM3 POLA1
AP1S1 RIPK1 DNM3 SS18 RTN3 GGA3 TRPC1 UAP1L1 TIGAR WASL GRM1 TRIM32 CCNG2 ATP6V0B SLC6A1 KIF3A NDUFA8 MYD88 PDE4D ROCK2 ABCD4 UQCRH KCNK3 TOLLIP EIF4E2
CHST14 PTPN5 MRPL30 KCNJ11 HS6ST2 ID2 CPSF6 UBE3A CHST2 YWHAG NFS1 PPP2R2B HES5 AKT3 SLC17A7 CARD6 COXFA4 LTB4R SRD5A1 PHYH LDLRAP1 B4GALT1 CSF2RA ATP6V1B2 GTF2H2C_2
CFB PIGX HPRT1 RAB3D EFNB3 ULK2 PLAUR NMU DLAT APBB1 NPY HGSNAT ATRIP RPL10L SNUPN TBL1XR1 RPLP2 HBS1L PHYKPL MAP3K12 AP2M1 NOG RASAL1 NEFL PRKDC
BMPR2 UQCRFS1 PPP1R12A PTAFR IL1R2 PDXP ATP6V0E2 ARNT2 POLR3K EXOSC6 PTPRR SMPD3 HSP90AA4P FGF13 MAPK9 SMAD6 SRPRB PXMP2 KCNJ3 CPS1 SLC22A1 SOCS5 CYP26B1 YWHAQ MARCKS
YWHAH GNG3 UBE2N TTI1 PYCR1 UBE2QL1 SRD5A3 GTF2H2C GRIA4 ATP2B1 ANGPT1 ARFGEF1 CYP27A1 NUP210 CYP46A1 PRICKLE1 MAGI3 NDUFA10 EDC3 DIS3 ANTXR2 B4GALT6 GOSR2 PGK1 ADCY1
DPYD PPP2R5C CDC42 DYNC1I1 ACSM5 SERPINF1 ACP1 ST6GALNAC5 RPA3 TCF7L1 TUBA3D SSTR1 SCN2A INS RIMKLA KCNJ9 GABRD ATP6V1C1 AMD1 CDK5R1 SUCLA2 ITGA5 PIP5K1B UGCG LPGAT1
EPHA5 SIRT3 PANX1 THBS3 FAHD1 CYCS FLI1 CAPZA2 NEGR1 TPMT GABRB2 RHOBTB2 MRC2 FEN1 LYPLA1 RANGAP1 DDX3X EPS15L1 FUS LILRA1 SPN MAP2K1 ITGAL PHKA2 MFNG
RASGRF2 PFKM HMGCR THOC7 ADRA1B MAGI1 ATP2A2 PAK5 NLGN4Y MEF2D BTD ATP6AP1 B3GNT2 UBE2Z ATP2B2 DDX46 NLK FZD9 EPHA2 LIG4 SMN1 ETS2 ST3GAL6 NFATC2 ITPKA
RXFP1 NAPA PAFAH1B1 TYMS PAK1 GABRA1 SLC2A1 HES1 RAPGEF3 GNAL PCLO TAF1 SH3BP2 PPP3CB AP1S2 GSTT2B AP4E1 VPS35 GRM5 PIK3R1 APP ATP6V1A SP100 ACP2 PLXNC1
PIAS2 UBE3C POLR2D PRPF18 CHST1 ABCD1 MICA MAPK7 POLB TUBA4A NOS1AP MEF2C LAMTOR3 PPP3R1 TNFRSF10A CLEC4E EPS15 SMG6 AP3M2 SEMA4A DGKD SLC1A5 UBE2D1 NME7 GRM3
ANK2 WAS UQCRC2 SHROOM2 GSTT2 ARHGDIG ITGA8 OR3A1 EIF2B3 KLC1 POLR2K GABBR2 PIPOX FAR2 ME3 ATP6V1D PDE7B LILRA4 KMT5A GABRG2 TXNIP GGH STX6 HTR5A GNG2
NPFF FGFR1 PLAA C1D LILRB2 PEX3 GRIN2A ORC4 CXCL2 SLC25A5 CHRM3 GSK3B FGF14 GBGT1 PSPH TRAF4 COX6C PRSS3 DOCK1 CDK5 LAMA1 COL12A1 WWP1 PRDM4 PLIN4
ATP6V0A2 IRF5 LILRA6 CNTN1 COX6A1 MAT2B UXS1 AGK PIGG VPS36 ENOPH1 RASAL3 NNT CTPS1 RANBP2 MAP3K11 RNF125 CHMP5 F8 ACACB SKP1 NFATC1 GRIN3A DRD1 ABLIM3
BHMT2 BRK1 NDST3 SYNGAP1 DUSP2 CKMT1B NCALD ABCG8 ATP2A1 GALNT13 MRPL1 PLCD1 ARFGEF2 CTSL BNIP1 B3GALNT1 PREP CACNB4 ARHGEF11 CA4 ROBO3 PSTPIP1 SREBF1 KIT DTX4
MYL2 FOLR3 GTF2I PSME3 FOLR2 CAMK1G UGP2 PPIL1 TUBB2A CHRNA6 CNR1 PRKCI GSTM1 HBB PRSS2 EPB41L3 STK36 CD72 PHAX MICB GABRB3 STX5 NEDD4L RAB3B DPYSL2
GSR ACTN2 SV2B PAK6 ETNK1 RIMKLB ACOX2 IFNAR2 RPP40 LRP1 DNAJA1 GYS1 SEC61A2 TUBA1B CXCL14 NDC1 BTRC SYNJ1 DLG1 DNM1 PRSS3P2 IDH3A ATP6V0A1 LILRB1 SQLE
IKBKE CAMK1D SLC9A1 ZFYVE9 HSPH1 PPP2R2C NRG2 EHD2 BTG2 LPIN3 CAMKK2 STEAP3 GALNTL5 ULBP3 NRXN3 C5 RAB1A NCKAP1L STXBP1 COL11A1 PPP2R5D THY1 AXIN1 COX11 PRUNE1
GMPS PI4KA OAS3 MRI1 ST14 ULBP1 CDC27 PTPN1 DYNLL1 CACNB2 CACYBP TNFRSF10D KCNQ5 VDAC2 RAD51D AP3B2 EHD4 NDUFC2 ENTPD2 YWHAZ IRS1 STX3 SRPK1 MCOLN1 EFNA5
IBSP HSP90AB1 UBC SH3GL2 KCNQ3 LRRC4 FTCD GAPDH CHMP1B CSNK2A1 PHOSPHO2 DPM1 WTIP NR1D1 EXOC4 VKORC1L1 PTPRN2 CLTC BMF CD86 AP4S1 CMAS COX5A KCND2 MAN1A1
PHLPP2 MC1R PIGT NUS1 TBC1D7 UNC13A SLC11A1 CAMKK1 DAPK1 AK5 MAD2L1 CXCL3 AZIN2 DNASE2 RPS27 COLEC12 DPYSL5 GYPC PLD4 HS6ST1 SMAP2 ICA1 PRKACB PLCD3 SEC31B
SLC8A2 VTA1 WIPF1 CXADR SLC25A17 MEF2B AMT CXCL1 RAN NDUFC2-KCTD14 UBE2NL NCF4 BTK MUTYH PDHB CD70 MTNR1B PIGZ NFKB1 MAP2K4 BACE2 NTN1 PEX11B RND1 PLCB1
IFT57 STAT4 FZD3 DCTPP1 CCK OAT SAE1 MAPKAPK3 PKM CAMK4 GALNT9 NGEF SLC1A1 SNX4 UCHL1 CAMK1 TUSC3 FAS GLS2 DTYMK DAGLA ADRA2A CKMT1A HSP90AB3P PLCB4
B4GALT3 VDAC3 CX3CR1 CFP SDHD PGAM1 MTMR4 A2M FANCM PRKCE NDUFS1 BUB1B-PAK6 RAB11FIP1 POLD4 PDE1B CSF3R BRAF ACAD8 TMSB4X CP RCL1 HMGCLL1 CDS1 SLC31A1 MTMR14
MRPS17 CA12 PAK4 GLCE VAV2 FABP3 CD37 FGR B3GNT5 RAMP3 RPE GFPT1 PPP3CA IL18R1 UROS FABP1 FGF9 KCNJ4 PPA1 RASSF5 DLGAP1 PPIP5K1 GNB5 CHRM1 NCAM2
UBB RFC5 ERG UGGT1 VDAC1 DSC2 CDC40 SDR16C5 FBXW7 ICAM1 PLD3 GABRA4 ATP2B4 SLC38A1 SLC4A4 MTCP1 MTFMT SGPP1 NUP160 MAPK1 MPZL1 WEE1 NECTIN3 B4GALT5 RAD50
POLE3 GTF2H2 NDUFA5 NAGS GOT1 ORC5 ATG5 UBE2B RUNX2 FKBP4 DGKE PLCB2 RAB2A BDKRB2 WNT11 PSD3 CACNG3 VAMP2 KRAS CTNNA2 AMPH PLIN1 CD4 TUBA3C ACVR1C
SLC25A4 CREB3L4 EXTL2 PHKA1 LCLAT1 GAD1 OGT RTN4 DGKB PSMD7 RGS3 NCSTN CD276 GNAI1 HMOX2 ABLIM2 GOT2 GNE NDUFAB1 HBA2 ULBP2 GNB1 CACNA2D3 ENO2 BORCS8-MEF2B
DLD CSF1 TAF13 NEDD4 GABARAPL1 CAMK2B CHEK1 ATP6V0C UBQLN1 TUBA1C NMNAT1 DUSP3 LILRA3 UNC5D SLC17A5 RSL24D1 SLC19A3 SC5D GALNT6 MRPL35 ACOT7 PPP1CB MYH14 CTNS ATP1B1
NPR1 ADO CRB2 PML PPM1A DNAJC5 HACD4 CSNK1G1 UQCRB PRPS2 CD47 RILP AP2B1 DERL2 RAB14 CACNA2D1 NRXN1 PKN3 ST6GAL2 GNB3 ATP6V1G2 SUMO1 INPP5B YWHAB CCND2
PRKAR2B SEC22B GABRA5 NUDT21 PPP5C CTSV SMURF1 HSP90AA1 PRNP OPRL1 ADRB3 ACSL4 PSMB2 TAF1L PATL1 VIPR1 SLC22A4 ICOSLG GPHN PFN2 PDE1A RABEP1 ACAT2 FGB SEMA4F
CERS6 CDK2 MALT1 GABARAPL3 ATP6V0D1 PGM2L1 KITLG PDE6D TNFAIP3 NMRK1 TLN1 ARG2 HMGCS1 RDH10 PTGS2 RCAN2 RCHY1 LYL1 GALNT10 SLC12A7 CLOCK FLNC DOK1 ST8SIA5 NLGN4X
MOCS2 COL9A2 TGFB3 EEF1A2 WNT1 THTPA TAC1 NAIP UQCRHL STAM OCRL RFK ARF1 AP3B1 EIF4E UQCRFS1P1 SLC2A4 HOMER1 GDA ACP5 DHCR24 SNAP25 NUP93 BAIAP2 MLX
DCK B4GALNT1 UBE2E3 PRKCB ALAS2 MDH2 GRIA2 MRPL33 SEH1L DHX36 ATP6AP2 EARS2 L2HGDH TP53BP1 SMN2 PLXNA3 PIN1 ORAI1 LILRA2 LLGL1 HS6ST3 NPB FGF12 CCNA1 NANP
OR3A3 GLS COL5A2 NTNG1 RNMT MDH1 PLK2 PTPN2 EXOSC3 ERLEC1 PPP2R5E ETV4 ENTPD3 PDE8B PARP2 GSTM5 NVL STX1A PRPS1 LAMB3 MNX1 TUBA1A CSNK2A3 RHEB ATF6B
CNTFR GRIA1 POLR3F NEFM ACE P2RY12 ORAI3 DYNC1LI1 PTPRN OXCT1 FOSL1 SNCA RAB3A SMS NAGA TNFRSF10C GTF2H1 FBP1 SEC23A KCNE3 ZYX CNTNAP2 SNRNP40 TBX3 GSPT2
P2RY13 SSX2IP HTR2A ARHGEF7 NTN4 B4GALT4 UBE2D2 ENTPD1 PGAM4 BEX3 HBD RIMS1 RPEL1 TCERG1 ABI2 FGF11 STEAP1B MAPK8 GPCPD1 CALB1 ITPKC NMNAT2 ITPA INPP4A SLC12A5
SHROOM1 TLR7 TRPM5 GGCT SMPD2 SHROOM3 COL7A1 ARF3 PILRB PRDM2 RAB27B FHL2 EGR3 ELOVL4 ITPR1 TNFRSF10B PRKCSH EIF1B SLC27A2 LILRB5 AASDHPPT EIF5 RBCK1 NRG3 ATF2
KCNQ2 LIAS FBXW11 CROT GEMIN7 IDS HBA1 RAB11FIP4 SYT1 ATP1A1 CYB5R4 ASNS EPHA4 SELPLG STRAP DNAJC6 UBE2E2 CRTC1 FZD6 DYNLL2 CLDN7 GLRB ASAP3 PDSS1
